chromosome 19q13.11 deletion syndrome
Homo sapiens, Rat Genome Database disease ontology annotations

A chromosomal deletion syndrome that has material basis in a chromosome 19q13.11 deletion and that is characterized by characterized by poor overall growth, slender habitus, microcephaly, delayed development, intellectual disability with poor or absent speech, and feeding difficulties.

Identifier: DOID:0060408
Synonyms: 19q13.11 microdeletion syndrome; chromosome 19q13.11 deletion syndrome, distal; monosomy 19q13.11
Parent terms: is a autosomal dominant disease; is a chromosomal deletion syndrome; is a Multiple Abnormalities
Evidence codes: IAGP association of genotype and phenotype

Genes annotated directly (1):
- UBA2 (ubiquitin like modifier activating enzyme 2): IAGP from ClinVar PMID:25741868
